Organism: Homo sapiens
Source: Enrichr library ProteomicsDB 2020
Set type: proteins with high abundance in a cell line or tissue by mass spectrometry
Resource: https://www.proteomicsdb.org/

Genes (277):
ACP1, ACY1, ADAT1, AGAP1, AHDC1, AKT3, AMDHD2, ANK2, ANKRD16, ANKRD28, ANKRD35, ANKRD39, ANKRD54, ANXA5, AP3M2, AP5S1, APBB1, ARF4, ARHGAP39, ARHGDIA, ATOX1, ATP6V0D2, ATP6V1A, ATP6V1C1, ATP6V1E1,
ATP6V1F, BARD1, BCL9, BCOR, BNIP2, BRIX1, BTD, C2orf76, C5orf22, CASZ1, CBFA2T2, CBX4, CBX6, CCDC88A, CDC25B, CDK2, CDK5RAP2, CDK8, CEP44, CINP, CIT, CLIP1, CNRIP1, CPEB4, CPVL,
CSPP1, CTSL, CTTN, CYB5R2, CYTH3, DAB2, DBI, DCLK1, DCUN1D5, DDT, DMXL2, DNAJC12, DOCK4, DTWD2, DYNC1H1, DYNC1LI2, DYNLT3, E2F3, ECM1, EEA1, EIF4A3, EIF4EBP1, EIF4H, EIF5A2, ENTPD6,
EPC1, EPS8, EVI5, FABP5, FABP7, FADD, FAM168A, FCER1G, FEZ2, FIG4, FKBP1A, FLCN, FMN1, FNTB, FPGT, FRMD4A, G3BP2, GALE, GATAD1, GBA1, GDF15, GNPDA1, GOLGA1, GOLGA4, GORASP1,
GPN2, GRB10, GSTM4, GSTO1, GTF2IRD1, GYG2, HCFC2, HEATR5A, HEXIM2, HPS5, HS1BP3, HSPA4, HTRA1, IDH1, IL1RAP, INPP5F, INPPL1, IRS2, ITFG2, ITGB8, ITPA, ITPKB, IVNS1ABP, KANK1, KBTBD2,
KCTD15, KDM1B, KIAA0930, KYNU, LARP6, LGALS3, LMTK2, LPIN1, LYST, LZTS1, MAFF, MANSC1, MAPRE3, MDH1, MELTF, METTL2A, METTL9, MIER3, MKRN1, MOCOS, MPLKIP, MTPN, MTRR, MYO10, MYO5C,
NAMPT, NAP1L4, NAP1L5, NAPA, NAV2, NCOA2, NDEL1, NDUFA5, NES, NHSL1, NNMT, NQO1, NTAN1, NUP50, OTUD7B, PAIP1, PAPSS2, PCBP1, PCGF3, PCLO, PDLIM3, PEBP1, PEPD, PGM5, PHF12,
PHF21A, PHLDA2, PIR, PKD1, PLXNA2, PMM1, POLI, PPFIA1, PPP1R37, PPP3CC, PRKAR1A, PRKD1, PRUNE2, PSMA2, PSPH, PTAR1, PTPN23, PXK, PYCARD, PYGB, QDPR, QPCT, R3HCC1L, RB1CC1, RBMS1,
REST, RGL2, RICTOR, RIMOC1, RIPK1, RNF14, RP9, RPL18, RPL30, RPL32, RPL36, RPL4, RPL9P8, RPS2, RPS4X, S100A1, S100B, SASH1, SBF2, SDCBP, SENP6, SEPTIN3, SH3PXD2B, SIK2, SMS,
SNCA, SNX12, SNX14, SNX4, SNX9, SOX10, SREBF2, SRGAP1, SSH1, STARD13, STXBP1, SYNM, TANC1, TARS1, TBC1D7, TBCA, TBX3, TDRD7, TIMP3, TKT, TNC, TNFAIP3, TNRC18, TNRC6C, TPCN1,
TPMT, TPPP, TRERF1, TRMT61A, TSR3, TTC12, TTC21B, TUBB4A, TYW5, UPP1, USP33, USP40, USP54, VAT1, VGF, WARS1, WDFY1, WIPI1, XYLB, YWHAB, YWHAZ, ZBTB2, ZBTB25, ZFAND5, ZFYVE1,
ZFYVE16, ZNF703

Gene set: Melanoma SK-MEL-5 BTO:0002134 SKMEL5 NCI60
